regulation of SA node cell action potential
Canis lupus familiaris, Gene Ontology annotations

Any process that modulates the frequency, rate or extent of action potential creation, propagation or termination in an SA node cardiac myocyte. This typically occurs via modulation of the activity or expression of voltage-gated ion channels.

Identifier: GO:0098907
Synonyms: regulation of SA node cardiac muscle cell action potential; regulation of SAN cardiac muscle cell action potential; regulation of sinoatrial node cardiac muscle cell action potential
Parent terms: is a regulation of cell communication; is a regulation of cardiac muscle cell action potential
Regulates: regulates SA node cell action potential
Aspect: biological process
Evidence codes: IEA electronic annotation

Genes annotated directly (1):
- RYR2 (ryanodine receptor 2): involved in, IEA
